CTCF_lung_hg19_1 (part 1 of 3)
Homo sapiens, Harmonizome dataset ENCODE Transcription Factor Binding Site Profiles

Set type: transcription factor binding site profile
Association: gene-transcription factor binding site profile associations by binding of transcription factor near transcription start site of gene in cell line
Measurement: transcription factor DNA-binding by ChIP-seq

Genes (8628):
SNRPE, SLX1A-SULT1A3, CYB561, ZNF554, IFNA16, ISCU, TMEM121B, MIR1281, ALKBH2, SRXN1, RPP30, MCF2L-AS1, HES3, IDUA, SULT1A3, NEK1, ANXA2R, SRCAP, PHC3, RAB11A, TUFM, M6PR, LIMS1, LANCL2, HPF1,
EXD3, BLOC1S5-TXNDC5, FBXL6, ERLIN2, PHLPP1, DCC, HIRA, TMEM25, ZNF786, CRYM, PELI2, NPHP4, NUDT16, PLEKHG4, ARID5B, SLC36A4, KIF9, SOCS5, DNM2, U2SURP, MED15, EPM2AIP1, DMC1, SHOC2, TPK1,
ANGPTL4, PRDM1, ALG12, AHI1, LOC100130298, TTC16, NFYA, NUMA1, SMARCE1, SPACDR, ZNF502, MAP4K5, MYRF, CD82, YIPF1, PTGS2, IFT20, NKD2, PRICKLE2, FAM156A, SCAP, CAVIN1, CD300LG, HAUS6, CEP89,
AASDH, ZDHHC24, SLC25A10, POLR2J4, CDC14C, NFX1, ENTPD5, PITPNC1, PCAT4, KLF2, GOLGA5, CXXC5, KLHL11, DIO3, B3GNT9, CC2D2B, ATP6V1G2, CADM1, ADAMTS3, SIRT5, PERP, CDK3, RNF217-AS1, TBC1D22A, IPO13,
CEBPE, COL7A1, UBA6, ZFP36, USP21, DTWD1, PPP2R5A, AGAP2, PRMT2IP, WRNIP1, ANKRD52, SCML1, IMPACT, TMEM184A, ZNF701, ANKK1, DLG4, CTR9, ZNF445, ZNF582, OTUD3, PSMG4, VCPKMT, ZNF843, CDCA5,
C15orf40, MCM10, TSR2, ILK, ZNF833P, PSMB2, GGCT, TMEM39A, HEPACAM2, TAF13, FAM50B, TUG1, DNAAF2, SLC25A48, PCDHGB4, AK7, CFAP53, EEPD1, CFAP299, MYG1, MIR4652, FAM86DP, SCNN1A, C1S, ZNF681,
SLC16A13, TMC7, ZNF562, EXPH5, MLLT1, HAR1B, NUFIP2, MRPL34, RBBP6, LDLR, SRGAP2B, GMPR, DKK2, AIDA, SIK3, NSMCE4A, SPRYD4, STRN, IGFBP4, MIR101-1, SGMS1, UBAC2-AS1, SIX5, DNAH6, TBC1D2B,
LOC648691, DLG2, DHRS4, EWSR1, CCDC144BP, IFT57, ANGPTL5, EPB41L4B, PCDHB10, VTA1, GTF2H3, TIGD1, VCX3B, H1-10-AS1, PER1, ARL2BP, ZNF385D, LINC00235, RAP2C, F5, ZDHHC2, FNDC5, VWCE, ZNF77, PRRC2C,
ARFGAP2, PPP1R3E, LOC283731, GJB2, ALG5, IL7R, LATS2, POLR1H, CD14, ARID5A, KLHL21, SH2B2, CMTM3, MYEOV, PPIA, CMTM4, MTHFD2, LOC100268168, TMCC1, ZDHHC16, MRPL44, SNORD24, DMWD, ANKS6, PPP1R12C,
RASA4CP, ANKS1A, MANBAL, MIR4536-1, ZNF808, FBXO16, ITGA1, CYYR1, SNAR-A5, CNOT7, TMPRSS9, SNAR-A12, GGNBP2, AJM1, LOC285847, SDHAP1, PLGRKT, HAR1A, MGAT2, LINC02872, PDZRN4, SUGCT, CATSPERT, C21orf91, PLCL1,
NME7, LOX, OC90, SNF8, SPATA31C2, RUNDC1, CFAP410, LGMN, H2AC15, POC1B, SNAR-A8, PANK2, SPTLC2, TOLLIP, PSMB8, ZNF805, AP3S2, RABAC1, NKIRAS2, MAP3K8, CLSPN, FZD4, TPPP3, OSBPL11, APMAP,
AGO2, B4GALT6, TEX261, ASAP3, RPL9, TPD52, PIWIL2, MED20, IFRD2, TLR5, TMEM106B, DVL1, AMIGO2, U2AF1, MIR942, OR1E1, ZBTB7B, ANKRD20A1, CHST7, FCSK, TAF11, VPS4B, PNRC1, GGCX, RRM2,
BLOC1S4, KRIT1, LOC730102, TMED5, ANKRD18DP, MGC12916, CD22, TRAM2, PKD1, CIMIP2C, ERP29, MAPK8IP3, MZF1, CRIPT, CPSF1, CHSY3, SOX7, CAND1, GATB, LIMD2, ISCA2, ELL, ECI1, AHSA1, THBS1,
RAB6A, BPI, ZNF10, ITIH4, GLT8D1, GTPBP2, UNC50, VIM, DTX4, PKP4, QARS, MIB2, YME1L1, CIAO1, INKA1, NBAS, APOBEC3C, HDAC2, FOXJ1, RNF187, LOC339593, RPL34, DCP1A, SLC25A6, FAAP24,
AP2B1, PRKCG, DOK2, SLC35E2A, BDP1, ADD2, EMB, TRIAP1, N4BP2, NUDT7, CCDC126, TMEM237, TMPRSS12, KIF2A, TFAM, JAK2, SLC35B1, SENP3, KYAT1, CHPF, NRG2, NIP7, SHROOM1, GDPD5, HEYL,
ZFP36L2, KDM1B, KCND1, MPO, SLC25A11, FGFRL1, HCG4, ZFP91, C20orf96, NCAPG, MTO1, UQCC5, ELMO2, HACL1, PPP1R7, MXI1, CBY3, DGUOK, DHX34, GPN3, NOP10, MIR4709, KRT36, UCHL5, CXCL2,
HDAC10, FOXJ2, ZNF274, C4orf46, HSDL1, NBEA, TIGD6, SEC24B, SLC26A6, KCNMB1, ZNF777, TMED8, MIR375, SLC6A4, MYO1D, TSACC, MCM3, ZNF335, CDADC1, EIF3F, MT1DP, SUOX, HMMR, RCE1, SLC30A3,
ICE1, TSPAN32, SRP19, PHF10, TNPO2, MIR100HG, NEK5, OR2T33, HNRNPH1, TMEM65, MRPL55, GABBR2, ORC6, FZD1, ZDHHC12, GBP3, TFDP2, USP36, UBE2Q1, LZTR1, KIZ, GCLC, PRR19, PLEKHM3, BARX2,
MBLAC2, GUSBP1, POC1A, NFXL1, ZCCHC8, CFAP157, CYP2D6, PPIF, TMEM256-PLSCR3, MRPS33, ZNF500, CFL1P1, MIR22HG, ZCCHC9, GNL3, SACM1L, LOC100507334, BLTP3A, DAB2, C3orf18, PNO1, LAMTOR3, HERC5, SNORD110, RSAD1,
RHOT2, FIG4, CCDC18, POLR2D, SGPP2, VTRNA1-1, SIK1, EID2, ZNF184, NTMT1, H4C3, TNFRSF10D, TTC39B, MTMR6, FAM194C, STX17, LOC285768, GUCY1A1, FAM106A, FBXO32, SNX25, ABHD4, SANBR, LINC00226, SMG7,
TGDS, SLITRK2, OR51I2, RFTN2, MAD2L1, RUFY4, FOSB, MARCKS, HDAC5, APEH, AAAS, TMEM208, HES6, KCNA3, LRRC14, BTBD10, KCNH4, CHORDC1, GATM, NSA2, CCDC159, ADAMTS7, GNB1L, MMP15, ZBTB39,
FARS2, NOLC1, LNPEP, ACAD8, KDM6B, NFIC, MIR4647, AMFR, SENP7, FAM185A, ZFP64, NCDN, IVNS1ABP, KLHL5, CLTB, SECISBP2, NEDD4, USP7, KRTCAP3, TEX14, YIF1B, MRPL39, C1orf21, ABHD18, C22orf46P,
LOC727924, KRTAP5-10, PRICKLE4, LOC145783, RBM8A, HERPUD1, NGDN, OBI1, MRPL49, MIR4782, PIM2, XKR8, EFNB2, RIF1, GPER1, STXBP1, TBC1D23, EMSY, MDH1B, THUMPD1, EPPIN-WFDC6, TRAPPC11, ODAD1, MARK2P9, FLJ25758,
APOBEC3D, RIMS3, FBXO46, ANAPC10, DNMT3B, ACY1, PCDH17, ARMC2, LRRC20, ATP1B1, CARMIL2, CD300LB, CDC42EP4, ARHGEF1, DLEU1, WDR53, COX7B, TRAF1, ANAPC5, HACL2, CRABP2, FLVCR1-DT, ARK2N, PRIM2, MAIP1,
EIF3L, HSF2BP, NDST3, EAF2, AHDC1, MANBA, CDKN3, DGAT1, HLA-DRB5, TNRC6B, NMRAL1, CEACAM8, NR1D2, FAM216A, ZPBP, LGR6, NMNAT3, CDRT15P2, KIF1C, WBP11, MYO7A, B3GAT3, MAP4K1, GADD45B, SUPV3L1,
SC5D, SLC35E4, RNF166, FAS-AS1, RPL10, CHN2, MT1X, AQP7P1, CPNE5, ITGA8, PKIG, EIF2B5, ZNF653, KRTAP12-3, ZBTB4, NUDT16L1, SFMBT1, ZNF598, WDR81, MRPL57, TSFM, LSM3, CDK17, ARRB1, HEATR5A,
ZNF446, WBP4, CASTOR3P, ANKFY1, CHCHD7, MEG3, SS18L2, RNF14, UQCC2, RDH10, EME2, FXR1, COX18, LOC100130093, DBNDD1, CNGA1, CLPP, PRRC1, TLR3, NOB1, DCAF1, POLR3A, COPS8, RGMA, PKHD1,
MIR589, SDK2, BTG1, RIMKLB, MIR17HG, WRAP53, CHAMP1, MRPS12, DDX59, AACSP1, LOC100289361, ZNF417, ZFP14, DYNLL2, PSME1, NDUFB3, TMX4, IL1RAP, ASB6, VSIR, RRN3, RASSF1, COBLL1, EIF2B4, FAM133B,
MEMO1, RASD1, RPS6KA1, PKIB, FASN, ANKHD1, ZNF487, MIR4738, LASP1, FANCA, NHEJ1, PDRG1, IL19, LOC100128076, HEXB, MAGOH, KAT2B, RPL5, VPS33A, YLPM1, TIGD7, ALDH7A1, FNTA, FBXL9P, UBC,
KIAA1549L, CHMP1B, TDRKH, MTG1, FAT1, ALDH16A1, NUDT17, ZMIZ1, GPBP1L1, USP12, TLCD2, SLC30A4, PANK4, BCAP31, TOR1AIP1, CREB3L2, ANKRD31, BCRP2, ESF1, KCTD15, MXD1, MIR3158-2, PCSK6, NR4A2, YBX3P1,
NRN1, MIR3654, SLC4A8, CD58, CNKSR3, PAIP1, SLC18B1, SPR, MICAL1, ARHGAP20, ATP6V0CP3, DIAPH3, MIR708, PCDHB2, FBRSL1, MIR3121, ASB13, ABHD6, NRN1L, NECAP2, TMEM38A, PCDHGA6, MIR20A, TMEM255A, TUBA1B,
VOPP1, ECE2, THOC5, RALB, XRCC2, SLC6A6, CEP19, NDUFB10, NLRX1, ACBD4, SNX10, PRSS12, NOMO2, TMEM31, LOC284632, SEC14L5, C1QBP, LDLRAD4, HIRIP3, MYL6B, MRGPRX4, TTLL12, CFAP20, SPHK1, MADD,
POMZP3, DRC4, RAB40C, MORN1, KLC3, ITGA9, SNHG5, FAM199X, ZNF830, CATSPERZ, CMSS1, SLX1B, SPINDOC, INPP5A, ZNF542P, MST1, NCOA5, R3HDM4, C14orf132, TRAPPC12, POLE, PEX7, TASP1, SMYD3, LOC285740,
KRTCAP2, BTBD1, TRAK2, MFSD12, ZNF197, HEATR5B, RHOA, GPR137, MICU3, N4BP2L2, BICDL3P, SNX32, CCDC38, RWDD3, PDE3B, WBP2, TUBGCP2, PTPN14, SAMD5, OTULINL, SLC2A8, SDAD1, RRP8, KCTD5, CDC14B,
HSPA1L, SRSF11, ZNF213, MIR526A1, MLNR, TFE3, LRRC8C-DT, GPRASP1, MIR675, SNRPD3, CCNT2, TBC1D2, FYTTD1, PLD1, BIRC7, ZCCHC17, SLC25A22, SLC50A1, AVP, ZNHIT1, RAB9A, SNX18, NHLRC1, TDP1, SCYL2,
CKLF-CMTM1, TMEM95, LYPD6B, LRRN3, RNPEP, STK26, LMAN2L, ASB7, PIGG, AP1S2, NIPAL3, RGS9, XPA, FRK, PNPT1, SRRM3, MAZ, MET, SYNJ2, QSER1, DIRC3, HSFX1, SCAI, PRKCE, SF3B4,
UNC5CL, GNAI1, BBS5, PADI1, NUP35, GGH, LRRC34, SH3PXD2B, MTNAP1, TNFAIP2, RAB24, RPL22L1, BRD8, NDUFV1, POM121L2, USP20, CDC42SE2, BLZF1, PSG10P, OPTN, IFI27L1, MYBL1, MIER1, TBC1D10B, SYNM,
MIRLET7A3, RBM6, MICAL2, SLC25A5, COX15, HYOU1, NPPC, PCDHGA1, PPP1R3B, RASSF3, BSG, FGF14-IT1, ELAVL3, LPA, TPT1, FAN1, STAMBPL1, TPP1, TYW1B, MIR1225, MIR153-1, NDUFB11, SNAR-C2, HOMER3, CDK13,
KIF26B, CBX8, PPP6R1, H2BC21, ARSB, KIF20A, EPN2, PSMB10, SP140, PLCL2, PRR34, NECTIN2, RESF1, MISO1, C4orf36, SIK2, LOC440117, NFATC2IP, SPTSSA, PPIL4, PARP11, LOH12CR2, FKBP15, ASIC1, SPPL3,
MTA2, MFSD11, DTD1, C1QC, SPOCD1, OGFOD2, SLC7A6OS, KEAP1, YKT6, SCARNA16, ZMYM4, MEAK7, AGRN, BNIP2, AKR1B1, PBLD, YTHDF2, BICDL2, RASEF, KY, APOBEC3G, PTPRD, SIVA1, RPL29, YBX3,
UNC119B, UVSSA, NDUFB6, BCL9, FZD9, CATSPER4, RNF214, CASC3, TICRR, STRBP, SETDB1, WASF1, HPD, SIT1, ARGLU1, WIZ, LOC100506474, KBTBD6, TP53, GUCY1A2, CTDSP1, SURF6, CCDC144CP, FOXE3, GPC6,
TMEM51-AS1, NLRC5, PPP2R5E, ATN1, FIZ1, IREB2, TBL1XR1, NPTX1, AVPI1, ENPP4, POGLUT2, CHRNB4, TRIM16, LINC01011, PRPF4, LINC01618, UNC45A, FAM201A, KIAA0753, KDM1A, ANO5, UBL7, ENO1, C20orf203, ZBTB24,
CHLSN, FASTKD5, PRTFDC1, PPY, SDCBP, SBDS, FMO4, CTC1, EMG1, GSAP, UTP15, PLXNB3, ZNHIT3, ZNF567, CLINT1, DNAJC25-GNG10, FKBP2, TMEM14C, MYO5B, MUS81, SLC44A3, PCMTD2, MCF2L, HEATR1, LOC285593,
PM20D2, UBE2L6, DHTKD1, KANK2, L3HYPDH, SSH2, SPATA4, NGB, CD1B, SLC25A30, PPP5C, ZNF416, MAP3K3, ZNF599, REL, PHOSPHO1, LOC113230, PRKCA, NDRG1, PKNOX2, MAPKAPK5, FBXL19, METTL14, CEBPB, CSF3,
MPDU1, VRK3, TAF3, FRG2B, RAB2B, SNORA71D, SLC35E2B, CKLF, INF2, JMJD8, MICOS13, KLHL27, ZNF765, DDA1, SCAMP3, TCOF1, ABCA7, COL16A1, THAP10, HAUS7, TRPC3, WDR7, CPEB3, USP19, SLC19A1,
SNUPN, RPS12, COL23A1, CHAC1, CA9, UBA3, GBA1, HS3ST3B1, SNRPD2, CMC2, COXFA4L2, EPHB4, ZRANB2, MTHFD1L, DOCK6, FRMD4B, PITX1, ASAH1, MAFG, C20orf144, FAM241A, GRAP, MIR3663, RTL10, GPR55,
ALDH1B1, MIR659, MYCBP2, MED22, KCNT1, FTO, PLOD3, SIN3A, FA2H, KIF20B, LOC643733, LETM1, RAD21L1, MCM3AP, ADM2, LSM5, HSPA2, HCRT, VMO1, AMER1, RIMS1, AGBL5, SNAR-A3, BAX, CCDC39,
KCTD6, EIF3B, MSRB1, WIPI2, AQP6, PSMC5, GTF2F2, WDR45B, GBP1, GGACT, CLCN2, ANP32E, SELENON, BEST4, C7orf57, TMEM198B, COPS7B, FHIP2B, LAMB2, JMJD7, TPM4, ZDHHC1, CENPM, ZDHHC6, LKAAEAR1,
CASD1, AAMDC, TESK2, IRAK2, ZNF785, PFAS, RNASE2CP, ST6GALNAC4, HAUS8, MYOF, VTRNA2-1, TFPT, ZNF639, U2AF2, EHD4, LRFN3, ZBED3, ST13, DCP1B, EIF4EBP3, COMMD4, APOM, POLRMT, MRC1, REEP4,
SPRTN, AQP2, KEL, PIK3AP1, PCDHGA10, TPMT, SMPD2, RPL36A, PPP1R14A, GREB1, MTMR3, TMED3, GCC2, ANKRD20A5P, MIR636, AP1B1, SPACA9, HADH, MED10, NSUN4, RBM24, CPLANE2, NDC80, ANKRD36BP2, HLA-DRB6,
MAFG-AS1, ZCCHC18, SRSF2, GDF11, PPP1R12A, DNLZ, SPNS1, SNX3, KIF14, TSPAN17, AMOTL2, FOXS1, TEN1-CDK3, LOC284950, JMY, DAPK1, H3C2, NCOA2, PRAME, PAFAH1B3, SAMD12-AS1, FNDC3B, FAM76A, RPS28, PERM1,
IFT25, SMG7-AS1, FAM161B, MYO1B, PIGH, TUSC2, ITGA4, TRMT13, TPRA1, PCDHA5, TRMT1L, ASGR1, SNORA80B, CNOT10, RP9, GALE, PEX16, ZNF841, TADA2B, LRWD1, LOC100287792, CLOCK, C11orf24, RALGAPA1, GSTT2,
WNT6, METAP1, GLOD5, UBE2G1, FERRY3, USP32, FOXA3, TECR, VIRMA, TAS2R38, DDX10, PRDM16, SPATA7, PSCA, SDHA, SCARA5, USP3, TAF15, POT1, SH2D4A, EIF5B, PLEKHJ1, LYPD6, COX4I1, ZNF76,
CAPN15, MAPK3, CABLES2, DBNDD2, PXK, NPFF, ATF6, STK17B, THEM4, HCRTR1, UBXN2B, PDE3A, APOB, NAB2, NAP1L1, CIART, STBD1, ANXA2P2, CIMAP2, STXBP3, THAP12, PIGV, IFIT5, DNAJC8, GABRB1,
H4C2, PDS5B, MVP, FILIP1, RPL4, MIR1238, CAV1, KPNA6, FSD1L, GBX1, CLCF1, PHYH, NCOR1, PLEKHF1, MIPEP, CASP10, CDS2, ZC3H15, LSG1, WDR73, ACVR1C, TSC1, GALNT11, ARRDC4, NEMF,
RPS3, HMGXB4, NKX2-1, CHMP4A, DAGLB, ZNF436, STAB1, FCF1, DFFB, GAB2, TUBE1, JUN, SUGP1, SLC37A3, FAM217B, ACKR3, ST13P4, EEIG2, ATP7A, SCAF8, CCN2, GPR37L1, SLCO4C1, RRAS, DENND2C,
GRIN2A, CLN3, ARHGAP12, SCARNA13, PROS1, SIDT1, RNF216P1, PURB, ZNF671, SMYD5, AGAP1, PFDN2, SPTB, FAM234B, IFT52, ENOPH1, ST6GAL1, LINC00482, MAP3K1, BPNT1, SMIM29, NDUFAF3, FAF2, PHKG2, CHMP2A,
HMGXB3, MAML3, CLSTN3, ZNF383, KCNC4, WSCD2, GGA2, MEGF10, UNKL, RPL26L1, CD160, ACYP2, SNORD54, TRADD, ANKRD46, GPR160, SMIM12, CACNB3, HRAS, PTGES2, ZNF22, TULP2, EDN2, EIF1B, ZNF225,
TRIL, SERINC1, KRI1, HTT-AS, GOSR1, UBTD1, ROM1, PTPN9, RALGAPB, LOC100499489, DRC2, GNPTAB, FIGLA, INTS9, MINPP1, PYY, TRA2A, ZNF768, ZMAT2, SNORD43, SERINC3, C9orf163, BIVM, RGCC, FOXN2,
ROR2, DHRS4-AS1, LOC339874, HOXB8, SNAR-A9, SORCS2, TANGO6, PIP5K1C, UPRT, ZNF721, MAN1B1, GEMIN2, GINS3, LOC643542, PEX2, CYP7B1, ZNF436-AS1, SNORD60, DRC8, SF3B6, NARS1, EHD1, BLID, MALL, CCDC142,
RPL32, HIC1, SMARCA5, MACC1, FBXO30, RPL7L1, STAG1, CC2D1B, SPRYD7, ZNF443, FAM234A, FBXL19-AS1, PRKAR2A, MIR1244-3, LOC91450, TBC1D8, TBC1D9B, UGGT2, PACS1, CYB5A, TMPRSS13, HHIPL1, MRPS2, IPO8, SAMD4B,
KRTAP10-6, ZC3H3, SF3A1, CGAS, RAN, DHX15, CDC42EP1, CLUL1, IMP3, NUS1, TAX1BP3, RCBTB2, NDUFA11, EAPP, BCAT2, PGLS, PINK1, ZNF559, ZNF787, ZNF524, RNF122, ALDH3B1, HDGF, FZD3, PCDH1,
INIP, DHRS4L1, LOC90784, DHDDS, TIMM21, PCDHGA11, TGFA, MRPS15, OVCA2, MAFF, KBTBD7, DDX28, ZXDA, TRMT10A, GGT7, ZNF425, IL36R, RABGEF1, CKAP2, LRRC10B, LOC100130691, RNH1, ARRB2, OLFML2B, INPP5E,
ZYG11B, TEX22, AMY1A, SNORD116-8, SETD7, TTC33, LOC63930, RPS6KA5, ARHGAP29, MARCHF9, CNTFR, ABT1, PCDH12, CYP46A1, DOC2GP, TIAL1, NR6A1, DPP9, CBLL1, CDC34, TMED2, PTGR1, MTX1, ARID1A, ZNF814,
TMEM209, ZSCAN22, SLITRK5, ATG4B, DNAJC15, RUBCN, ZNF287, ZNF492, AAA1, SF3B1, DLD, ZC3H13, ZNF691, TNFAIP8, DNAJA1, NRDC, SAAL1, TMEM51, ALKBH7, CASTOR1, GTF2H2C_2, CUL4A, KDM8, EFR3B, FDXACB1,
AGPAT5, TOPORS, LYL1, HSPD1, STN1, LSR, PACSIN3, STX3, SNAR-I, ANKRD17, ARID4B, REPS1, LOC283922, ZNF71, ATRN, CPTP, SLC23A3, PIM3, APLN, TARM1, SNORD83A, ANKRD20A2P, RPLP2, WHRN, MATCAP1,
TARBP2, CCNK, IDE, PES1, CGNL1, ANKRD44, EMC2, FIMP1, PMEPA1, HINT1, ACAA2, ADAMTS8, FAM153A, C1orf220, AFG3L2, TIGD2, NFIX, NEO1, BUD13, CCL4, MMP11, SNX7, GNPDA1, TBC1D13, RPP14,
IKZF2, PCDHB7, GPSM2, PIP5K1B, WDR38, ADRA2B, MTIF2, CLEC2B, DGKH, MRPS28, ZBTB16, IL27, KCNJ2, MYSM1, IRF2, LRRTM3, LOC100287944, CX3CL1, NR2C1, PLXNA2, STK35, C12orf42, MTCH2, CCDC28A, MSL3,
LOC284578, OR4D5, PRUNE1, NMRK1, SART1, KIF2C, OSBPL6, MAP2, ULK3, COPZ1, CGRRF1, IER3, SLC31A2, RCAN1, AFF1, NHSL2, TRAPPC9, FAM171B, H2BC14, ZNF398, ATE1, PLA1A, ZNF618, LOC100507501, UNC5B,
ELK4, FKBP14, TXNRD3, RAB13, AP4E1, IGFBP3, TUT1, PLCB2, CFAP97, FAM78A, NCAPG2, TRIM45, CERS4, GABRA5, LOC100132111, FBXO7, MIIP, EEA1, ENKD1, FAM111B, ACSS2, AK9, SNORA17A, MAP7, LIMA1,
BORCS6, ALS2CL, WDR33, CEMP1, TTC28-AS1, CHST15, USP27X, METTL2A, MEX3C, SMYD4, YPEL2, CNOT4, AKR1C2, LOC150776, RPL17, TMCO4, ZFP36L1, MIR4787, MIR1915, FAM177B, YWHAG, MAD2L1BP, FIBP, KHDRBS3, SNORD58B,
USP8, KCTD12, CBX6, STK40, MIR1470, UBFD1, GSTCD, FAM8A1, EIF2B3, NUCKS1, RPL41, ABCA3, ABHD15, USP2, VPS26A, MIR4514, SRA1, PCDHGA12, MOSPD3, FAM225B, ZFYVE19, SLC25A19, LOC728084, CHRNB1, COLCA1,
ORMDL1, MED23, CRYBG1, INHBE, PPP1R9A, DRC10, AVL9, GSTA4, KCTD19, DIPK2A, SUMO2, ASB8, SPSB2, DERL3, H4C13, FAM222A, MIR4521, CCDC90B, SNAR-A14, CD80, HASPIN, PPP1R37, WARS2, C21orf58, GGPS1,
FLNB, SMIM5, MAML1, ING5, OR5AK4P, LRRC42, ACAP2, ALMS1, PRPF31, ZSCAN32, CTCF, DSEL, ANKRA2, KITLG, AMT, YARS2, SLC25A44, ACSF2, METTL23, SGSM1, DENND6B, GNAS-AS1, RGS16, INSRR, LOC256880,
EHD2, C9orf72, KLHL22, ISG20L2, MIR4505, TTC5, CRACR2A, GUCD1, LOC652276, CCDC13, NELFB, INO80D, SH3TC1, CEACAM5, MDP1, SH3GL3, TRAPPC2L, DEPP1, LOC100507462, ATG5, DNAJB4, RXRA, AP1AR, ERICH1, RRP12,
SLMAP, CLDN1, CD83, HARBI1, HOXA4, TRIM63, FNBP4, RAB1B, ADPRS, NWD2, MYO5A, COPS5, FBXO4, WNT7B, CPT1C, MIR3687-1, PINX1, DNAJC9-AS1, MIR3648-1, MRNIP, GTF2I, CCDC150, SLC29A3, FICD, THAP2,
ITLN2, CAMTA2, CCR5, HEPN1, ENTREP2, PCDHA10, MORF4L1, TXNRD1, GTF2B, CMKLR1, GIMAP2, MIR4531, ULBP3, TMEM74B, PLK2, RRP1B, MIR3131, KIAA0586, SP9, PARD6A, ETFA, HSPA13, MYCN, AGAP3, OMA1,
FGFR1OP2, CCDC25, PUSL1, NPAT, CDK16, PPOX, ARL6, SLC27A4, SLC22A11, PSMC4, GAA, PFDN4, ZFP62, RPL32P3, ZNF880, ZNF444, PNRC2, NOP53, RASGEF1B, KCNMA1, ATXN2L, SYNE4, MAGEH1, ZNF862, C16orf46,
RALBP1, NMU, GOLIM4, EI24, MRPL23, TMEM150A, TRIP11, TLE3, AMY1C, NOXA1, FKBP1A, ZNF354B, SPECC1L, LOC100505666, ZNF252P-AS1, FOS, LIAT1, SH3BP5L, KRTAP2-4, MYH10, CHCHD5, MRPL20, TAF5, CDK5, LHFPL6,
FBXL15, UEVLD, TONSL, TMPPE, SLC25A42, MAP2K2, SLFN5, TRIM4, SRP54, ABHD5, OSBPL8, ZNF473, TDRD3, REV1, STK4, GDF15, SNORA24, NFIB, EXOSC1, TRIM65, NOP14, RAD52, MIR4540, ARTN, RIN1,
TGFB3, TNNT2, ARHGDIA, TFCP2, H2AZ1, EEF1G, SOCS3, GASK1B, B3GLCT, PEX10, ASF1A, LOC100505549, WARS1, RIMBP3C, RNF41, PRPF8, HGSNAT, SPDYE2, AQR, DECR2, C1QL1, SLC39A14, ELL3, SH3GL1, CYSTM1,
LYSMD3, B3GNT5, SLC20A1, MRPS31, MRPL13, DACT3, PREB, C3orf80, FDPS, TRANK1, DCAF15, EIF2S1, CFD, NDUFA13, MZT2B, CDC42BPG, PBX1, MTMR4, GLRX2, COMMD6, LTBR, DDX6, GTPBP1, AJAP1, POLR3E,
SMPD3, CELSR3, CEP95, SLC25A1, SLC75A1, IFT27, PTPRCAP, SYT8, MIR320B1, ACTR6, GFOD2, ZNF14, ZNF146, CASP3, MAP1S, C2orf42, MPG, CYSRT1, ARL5C, PRKAR2B, CRELD1, NXF1, POLQ, ERCC6L2, ANKRD24,
SEC23B, TMEM191C, LHB, LINC00207, RARS1, DBIL5P, EGFEM1P, FZD5, PTPRJ, RNF139, PTRH1, NEFM, TRIM46, CSK, EPB41L2, ZNF449, IDO1, GNB2, GABPB2, SLC22A17, F2R, ZNF716, PXDC1, CEP43, METTL21A,
A2M, HM13, SNX14, PLXDC1, RUSC1-AS1, NOAZFP, CGB7, FAM86B1, ATP5PD, LMBR1, ZNF22-AS1, LOC100507564, ZNF462, OSGEPL1, CEBPD, RSL24D1, DESI2, CTHRC1, CCZ1, IRF9, FCHO2, PPRC1, TELO2, RAC3, MMAA,
BTG3, NXPE3, CACNA1S, ADAMTS17, CIDEB, HEXIM1, MAOA, IL17D, EXOC3L1, FLT4, MRPL2, SNAPIN, TP53BP2, ZNF799, CFAP58, MIR3651, ZNF254, ZFP3, PEAR1, TFG, ARMC10, OLIG1, NUP107, GSS, ANTXR2,
NFKBIL1, PDCD11, LOC642852, RFESD, PSG5, MIR639, EPHB6, POLR2E, OGFOD1, BBS10, ECHS1, FHIT, IKZF4, RFPL1, NDUFAF6, TRMT6, ACTL6A, NR1H3, TST, SCN8A, ERF, LRPPRC, CCL19, HTT, ALG13,
ZKSCAN4, EDN1, ZNF302, ADRA1A, SPCS1, LOC730668, H2BC20P, SORBS3, SLC35D4, TMUB2, TEAD2, EHBP1L1, IMMP2L, UBAC2, NCKAP1, EIF4E2, FEM1B, CA4, TNPO1, PGA4, MRPL50, ART4, RBM42, GSDMD, NADK2,
JMJD4, UBE2O, ADAM23, GMDS, FAM193B, MMP23B, THEM6, UBE4B, CCND3, CDC40, DRAM1, NEK10, PAQR6, MYOG, SLC19A2, TRMT44, LINC00324, LINGO1, GPR39, CLIP1, FRAT2, DGKD, PRR14, LRRC59, MPST,
SERTAD3, HECA, SPIN1, HPS6, GABARAP, HNRNPA3, URM1, VPS13D, DOP1A, RTN4, MTRFR, TICAM2, C2CD2L, FAM66A, ZNF878, CORO1A, CEP152, JAM2, AZGP1P1, JMJD7-PLA2G4B, NCBP3, PEAK3, FAM13A, FTSJ1, GEMIN5,
GNB1, CIB1, PSME3, ZNF354A, IGF1R, VNN3P, CSNK1G3, AURKAIP1, RPS6KL1, HCN2, SNU13, XYLB, HIF1A, TBC1D24, MCM4, DALRD3, HNRNPA2B1, HDAC3, TRIM38, DNPH1, NUDT1, COL22A1, CHDH, APLNR, ZNF674,
SEC13, SQOR, SSU72, PLEKHB2, TRMT10C, PYGO1, TBCCD1, RPL7A, B9D1, MNMIP1, LSM4, GAS2L1, TGFBR1, P4HA1, FAM117B, PRR14L, ITGA6, SRRT, ZMYM6, KHDRBS1, MS4A15, BET1L, LOC439994, LOC389247, SNAR-C1,
SACK1D, CIROZ, SRPX, PCDHB16, KLHDC7B, ZNF574, NCALD, PCDHA4, COPS7A, NKIRAS1, PLEKHA7, TCTN1, NOM1, COLGALT2, DAPK3, KCNK6, ZNF646, RAB6C, NPAS3, SACK1H, LRRC28, NDRG4, HTR3A, IER3IP1, PGPEP1,
TRAF4, TRIP13, LIG1, CCNG1, LOC284865, FBXO38, PLAT, CDC16, SLC24A3, RRN3P1, PCP4, ENO1-AS1, FUT8, PENK, NME9, GDF9, APOBEC3F, ACTA2, CLIC3, PCDHGB6, ORC2, ANXA6, RTL8C, ZNF573, KCNJ8,
FAM171A1, CLASP2, IDS, ABCA15P, MASTL, MNT, SPC25, ATG2B, SNORD36C, ADM, HBS1L, ATG13, HEY2, BAG1, PSMG3, ANKRD13B, H2BC26, ZSWIM8, ALAD, CASP8AP2, DPAGT1, MIR3155A, PCDHA11, LMTK2, TSLIG3A,
PDLIM2, CCNYL1, KAT6B, GPR157, RNF167, CETN4P, ANTKMT, WDR89, TRABD, ACP2, RGPD5, TNS2, AFAP1, PABPC1L, TRIM17, OLFML3, CCT6B, NBPF10, GPRASP2, SEPHS2, MPP2, MIEF2, NME3, CMC1, RASIP1,
ROPN1L, LOC100132352, PSMD2, NTRK2, RNF224, PARVA, IFT46, NAXD, ZNF503-AS2, ATP11B, HSPB6, PPDPF, AHSG, PHOSPHO2, SERAC1, ALG14, ANKRD6, STARD3, LOC100506023, SPACA5B, ERMP1, CCND1, DCTN5, ARHGEF39, HDAC1,
GALNT16, MANSC1, EBF1, CCNI2, USP14, KDSR, S100A6, H1-10, ERMARD, TNFRSF21, SNRK, DYNC1LI2, PIM1, ZMYM3, NIT2, ODAD3, TSPOAP1, GAREM2, FAM181B, CHD7, FAM229B, ZFAND4, EARS2, ANXA5, NDE1,
LONRF2, ALPK3, MST1P2, ZMYM2, BCL2L11, RPL18A, G3BP1, MATN4, HMSD, CDC37L1, HMG20A, STK11, DNAI4, EIF3E, LOC283299, RBBP5, COPE, RAET1K, C1GALT1, TRMT61B, FZR1, POLDIP2, CALR, ALOXE3, TMEM33,
TSSK3, CREB3, MIR4513, TRIM5, LPIN1, DAD1, RIMBP3, MCTP1, TBX3, SETD3, H2BC15, SHISA2, NT5C, ACTN4, TMEM120A, CREB5, CAPNS1, EMID1, HCG11, CATSPERG, UBE2F-SCLY, MLLT11, IMMP1L, LOC93622, WDR6,
BCAP29, ERMN, SERBP1, ZNF252P, DUS1L, PLAUR, RHOC, TPI1, MIGA2, THSD1P1, DMAC2L, MS4A8, CHFR, TICAM1, PWWP2A, CLEC16A, CFAP97D1, PON3, GALNT10, PCDHGB2, ZSWIM6, GEMIN8, AGA, ZFTRAF1, MINK1,
QTRT2, AHCYL1, ARL2-SNX15, TSTD2, SNRPA1, CBL, ARL3, ALG10B, ATRIP, LIN54, FXN, GNPAT, RFK, F3, NUDT21, MIR759, RPL3, CES2, ISOC2, ABCA17P, HSPH1, NAT10, SNAR-C4, MSANTD4, RBM22,
P3H4, GINS4, HTR5A, RPS15, WRN, MIR4695, RAB7A, SPART-AS1, FAM86FP, POU2F2, MICU2, DNAJB8-AS1, PALM2AKAP2, NIBAN2, CCDC71L, ZNF337, MIR33B, SLC66A3, GRB2, CNPY4, CBX3, OSTC, CDON, CCDC157, RGS2,
PYGB, RASGRP2, TEX30, GRWD1, RP2, TMSB15A, PRCC, CENPBD1P, POU2F1, FBXO45, TRPT1, ERCC6, GUSBP5, ANKRD2, MGLL, RPL26, LIN37, COL9A2, MOGS, PAG1, ZC3H12C, TTC27, PLPP3, BROX, RUVBL2,
HES5, CDK7, SOCS4, ZNF696, OCRL, DIS3, TCEAL1, PPP2R1A, GTPBP8, TEX264, TENT4A, POP4, LOC284837, INSL6, SPANXN1, HNRNPA1L2, SNAP29, RTCA, RBM7, EEF1A1, MB, TBC1D31, RPAP1, MIR3130-2, DNASE1,
XKR9, WDR91, PCMT1, TMEM238, FBXO31, ADK, KCNK5, RRAGA, SPAG8, UCHL3, ARPC5, COPS2, DNAJC9, WWC3, OAZ1, TNFRSF13C, MAP2K3, POLA1, KANSL1L, ZNF433, RNF168, NR2F2, CYB5R4, RPS20, LRIG1,
FBXO24, ZNF767P, PHC1, MYH7B, DOCK8-AS1, GALP, PKD2L2, ZNF280C, CKAP2L, BATF2, WDR62, GALNT18, WDR5, PCDHB14, POMK, PTPN7, ACTB, TBC1D21, SPECC1, SNX2, CATIP, MIR4789, ABCC10, SRFBP1, USP47,
VWA2, LRIG3, SNRPC, TMEM192, NT5C1A, ZNF600, POMP, CDK2AP1, UBAP1, SMARCB1, CRY1, PHF2, KCND2, CLPTM1L, ASRGL1, ZNHIT6, HACD1, CTSL, FEM1A, LRRC8D, INCA1, AK8, IDH1, KDM2B, TMEM170A,
FAAP100, GLIPR1L2, MYC, CRBN, NUSAP1, OSGIN2, OR4S1, STAT6, DHX38, NF2, BICD2, MIR3913-1, KLF15, PCNA, CENPL, DOCK5, RBL1, BHLHE41, HFM1, CHRFAM7A, FANCC, RETREG2, MT1F, MARCHF5, RTEL1-TNFRSF6B,
TRAF2, DHRS7, LARS2, TSKS, RPL22, ERICH6, UQCRH, BAG2, SPCS3, ADCK5, BORCS8-MEF2B, DCAF17, ZNF397, PTMS, ERAL1, MYBBP1A, ERCC2, DPY19L1, INKA2, ZNF81, H2AC25, FST, TEPSIN, CCDC102A, SHKBP1,
SIRAL2, CREB3L1, CRLS1, CFAP77, LONP1, WFDC9, FXYD3, FABP5, EPHB1, L3MBTL4, COMMD8, CD6, GLS, CLDND1, RELA, MARCHF2, LCOR, SPATA6, LOC100129917, ZNF250, SLFN12L, PUM2, PHETA1, RNU11, MAPT,
ATL3, ZNF142, C11orf96, UROD, FMO5, ZNF549, RNF114, FAM225A, DRD1, CCDC93, LOC100130987, ZSCAN29, PTPN4, WIPF1, DPP8, PCK2, PCDHB11, PPAT, ABCA1, MAT2B, RANGRF, TOMM6, MOV10, FAM86B2, HTR1A,
CAMKK1, GCDH, KGD4, NBEAL2, CLDN2, IFITM3, GLOD4, PTPRE, PDE4B, ZBTB49, GIMAP5, FDX2, RSPH3, LGI4, TRPM5, ZBTB43, DIAPH2, CCDC83, ZC2HC1A, CASTOR2, TMEM167B, NAA50, FANCM, HIBADH, TMEM67,
RSRP1, LOC100128531, CREG2, NBEAL1, SCAND1, SPOCK1, KCNQ3, RELL1, BRWD1-AS1, PAICS, DYNC2I2, ANXA13, TPST2, CRB2, WDR74, ZDHHC23, KIF26A, TMEM114, TSLIG3B, EDF1, RELL2, ATXN7L2, FADS3, SUZ12P1, H3-3A,
XKR6, RTRAF, CHD8, SLC2A4, FXR2, MIF4GD, INTS13, SGCE, LINC02210, ZNF442, IRX5, ZNF700, PHF19, PLRG1, WDFY1, RNF19B, ABCC4, PSTPIP2, ZIK1, TMEM144, C1RL-AS1, AOC2, SKIC3, NXN, INPP4B,
IBA57, SUMO3, YDJC, TXNDC16, SMA4, SCAF1, TMEM158, TP53RK, BATF3, DNAJC16, SEZ6, SETD2, LOC440700, RCOR3, CALM2, SRSF5, CHPF2, TBCA, LINC00612, MIR1184-1, PNPLA2, GCFC2, CAMLG, LMBR1L, VTN
